GO term: dihydroorotate dehydrogenase (NAD+) activity
Species: Aspergillus nidulans FGSC A4
Database: Gene Ontology annotations
Description: Catalysis of the reaction: (S)-dihydroorotate + NAD+ = H+ + NADH + orotate.
Identifier: GO:0004589
Synonyms: orotate reductase (NADH) activity
Parent terms: is a dihydroorotate dehydrogenase activity; is a oxidoreductase activity, acting on the CH-CH group of donors, NAD or NADP as acceptor
Aspect: molecular function
Evidence codes: IMP mutant phenotype

Genes annotated directly (1):
- ANIA_05909 (protein pyrE): enables, IMP PMID:1102932
